metallocarboxypeptidase activity (GO:0004181)
Caenorhabditis elegans, WormEnrichr library GO Molecular Function 2018

Set type: genes annotated to a Gene Ontology molecular function

Genes (14):
ccpp-6, cpd-1, cpd-2, egl-21, F02D8.4, gcp-2.1, suro-1, T06A4.1, T06A4.3, W01A8.6, Y18H1A.9, Y47G6A.19, Y59C2A.1, ZC434.9
